decreased circulating histamine level
Mus musculus, Mouse Genome Informatics, Mammalian Phenotype annotations of single-gene genotypes

reduction in the amount per unit of blood of histamine, an amine derived from the decarboxylation of histidine that is involved in local immune responses, in regulating physiological function in the gut, and that acts as a neurotransmitter for the brain, spinal cord, and uterus; histamine is involved in the inflammatory response and has a central role as a mediator of itching

Identifier: MP:0030759
Synonyms: reduced circulating histamine level
Parent terms: is a decreased histamine level; is a abnormal circulating histamine level

Genes whose perturbation gives this phenotype (1):
- Rab44 (RAB44, member RAS oncogene family): Rab44<em1Rbrc>/Rab44<em1Rbrc> PMID:32238914
